Organism: Homo sapiens
Source: DisGeNET, all sources
Class: Neoplastic Process

Score 0.3 or more (2):
GNAI2 FOXL2

Score below 0.1, mostly text-mined (21):
- TP53 (tumor protein p53)
- CYP2B6 (cytochrome P450 family 2 subfamily B member 6)
- ERBB2 (erb-b2 receptor tyrosine kinase 2)
- LOC110806263
- FAS (Fas cell surface death receptor)
- BCL2 (BCL2 apoptosis regulator)
- BMP2 (bone morphogenetic protein 2)
- CASP8 (caspase 8)
- CD34 (CD34 molecule)
- CTNNB1 (catenin beta 1)
- CYP19A1 (cytochrome P450 family 19 subfamily A member 1)
- EGFR (epidermal growth factor receptor)
- FHL2 (four and a half LIM domains 2)
- MTOR (mechanistic target of rapamycin kinase)
- GATA4 (GATA binding protein 4)
- KRAS (KRas proto-oncogene, GTPase)
- PCNA (proliferating cell nuclear antigen)
- VCP (valosin containing protein)
- FST (follistatin)
- IGHV1-12 (immunoglobulin heavy variable 1-12 (pseudogene))
- INTS13 (integrator complex subunit 13)

Disease: Ovarian Granulosa Cell Tumor
UMLS: C1370419
